# calcium-mediated signaling

Organism: Mus musculus
Source: miEAA, miRPathDB GO Biological process mature

microRNAs (1):
mmu-miR-2861
